Charcot-Marie-Tooth disease type 4B2
Homo sapiens, Rat Genome Database disease ontology annotations

A Charcot-Marie-Tooth disease type 4 that has material basis in mutation in the SBF2 gene.

Identifier: DOID:0110190
Synonyms: Charcot-Marie-Tooth disease, demyelinating, type 4B2; Charcot-Marie-Tooth Disease Type 4B2, with Early-Onset Glaucoma; Charcot-Marie-Tooth Disease, With Focally Folded Myelin Sheaths, Autosomal Recessive, Type 4B2; Charcot-Marie-Tooth neuropathy type 4B2; Charcot-Marie-Tooth neuropathy type 4B2, with early-onset glaucoma; CMT4B2
Parent terms: is a Charcot-Marie-Tooth disease type 4; is a autosomal recessive disease; is a Early-Onset Glaucoma
Evidence codes: EXP inferred from experiment; IAGP association of genotype and phenotype; ISS sequence or structural similarity

Genes annotated directly (1):
- SBF2 (SET binding factor 2): EXP from CTD; IAGP from ClinVar; IAGP from OMIM; 6 more
